# ankyrin repeat binding

Organism: Sus scrofa
Source: Gene Ontology annotations
Aspect: molecular function
Evidence codes: IEA electronic annotation

Binding to an ankyrin repeat of a protein. Ankyrin repeats are tandemly repeated modules of about 33 amino acids; each repeat folds into a helix-loop-helix structure with a beta-hairpin/loop region projecting out from the helices at a 90-degree angle, and repeats stack to form an L-shaped structure.

Genes annotated directly: enables, IEA (4):
TERF1, HIF1AN, KIF21A, RELA

Identifier: GO:0071532
Synonyms: ANK repeat binding
Parent terms: is a protein domain specific binding
